Organism: Mus musculus
Source: miEAA, GO Annotations indirect mature

microRNAs (75):
- mmu-miR-329-3p
- mmu-miR-149-5p
- mmu-miR-292a-5p
- mmu-miR-509-5p
- mmu-miR-214-3p
- mmu-miR-709
- mmu-miR-3065-5p
- mmu-miR-30e-5p
- mmu-miR-3064-5p
- mmu-miR-132-3p
- mmu-miR-3473c
- mmu-miR-212-3p
- mmu-miR-29b-1-5p
- mmu-miR-7a-5p
- mmu-miR-17-5p
- mmu-miR-203-3p
- mmu-miR-1192
- mmu-miR-182-5p
- mmu-miR-9-5p
- mmu-miR-742-3p
- mmu-miR-150-5p
- mmu-miR-340-5p
- mmu-miR-140-5p
- mmu-miR-290a-5p
- mmu-miR-497a-5p
- mmu-miR-343
- mmu-miR-221-3p
- mmu-miR-204-5p
- mmu-miR-883b-3p
- mmu-miR-541-5p
- mmu-miR-322-5p
- mmu-miR-693-5p
- mmu-miR-425-5p
- mmu-miR-101a-3p
- mmu-miR-883a-3p
- mmu-miR-10b-5p
- mmu-miR-362-3p
- mmu-miR-1928
- mmu-miR-876-3p
- mmu-miR-503-5p
- mmu-miR-10a-5p
- mmu-miR-15b-5p
- mmu-miR-495-3p
- mmu-miR-1903
- mmu-miR-1907
- mmu-miR-3961
- mmu-miR-3085-3p
- mmu-miR-376c-3p
- mmu-miR-377-3p
- mmu-miR-342-5p
- mmu-miR-3064-3p
- mmu-miR-195a-5p
- mmu-miR-199a-3p
- mmu-miR-211-5p
- mmu-miR-692
- mmu-miR-7b-5p
- mmu-miR-222-3p
- mmu-let-7b-5p
- mmu-miR-339-5p
- mmu-miR-875-3p
- mmu-miR-155-5p
- mmu-miR-15a-5p
- mmu-miR-136-5p
- mmu-miR-223-3p
- mmu-miR-1941-5p
- mmu-miR-1931
- mmu-miR-26a-5p
- mmu-miR-706
- mmu-miR-3082-5p
- mmu-miR-181a-5p
- mmu-miR-16-5p
- mmu-miR-880-3p
- mmu-miR-448-3p
- mmu-miR-1906
- mmu-miR-362-5p

microRNA set: phosphatidylinositol-3,4-bisphosphate binding (GO:0043325)
